# LPS and Citrate Signaling and Inflammation

Organism: Mus musculus
Source: PathWhiz, Enrichment Map gene sets
Note: members projected from human orthologs

Genes (23):
- Mdh1 (malate dehydrogenase 1, NAD (soluble))
- Tlr4 (toll-like receptor 4)
- Ikbkg (inhibitor of kappaB kinase gamma)
- Acly (ATP citrate lyase)
- Pfkp (phosphofructokinase, platelet)
- Traf6 (TNF receptor-associated factor 6)
- Chuk (conserved helix-loop-helix ubiquitous kinase)
- Nfkb1 (nuclear factor of kappa light polypeptide gene enhancer in B cells 1, p105)
- Me1 (malic enzyme 1, NADP(+)-dependent, cytosolic)
- Ly96 (lymphocyte antigen 96)
- Cs (citrate synthase)
- Myd88 (myeloid differentiation primary response gene 88)
- Sdha (succinate dehydrogenase complex, subunit A, flavoprotein (Fp))
- Slc25a1 (solute carrier family 25 (mitochondrial carrier, citrate transporter), member 1)
- Sdhd (succinate dehydrogenase complex, subunit D, integral membrane protein)
- Nfkbia (nuclear factor of kappa light polypeptide gene enhancer in B cells inhibitor, alpha)
- Sdhb (succinate dehydrogenase complex, subunit B, iron sulfur (Ip))
- Rela (Rela proto-oncogene, NFKB subunit)
- Cd14 (CD14 antigen)
- Tirap (toll-interleukin 1 receptor (TIR) domain-containing adaptor protein)
- Sdhc (succinate dehydrogenase complex, subunit C, integral membrane protein)
- Ikbkb (inhibitor of kappaB kinase beta)
- Acaca (acetyl-Coenzyme A carboxylase alpha)

Identifier: PW101069
